Transcription factor: ZFP2 (ZFP2 zinc finger protein)
Species: Homo sapiens
Database: ChEA3 tissue library, liver
Content: genes co-expressed with the factor in samples of this tissue

Co-expressed genes (300):
ZNF565, ENPP7P11, TIGD7, ZNF204P, TSGA10, ZNF354A, GAS2L1P2, RP11-614F17.1, RARS2, CNGA4, KRTDAP, SPCS2P3, AC074141.1, NPM1P18, TARDBPP2, ZNF84, CTD-2146O16.1, ZNF334, AC019097.7, ZNF177, RP11-3B12.4, TIA1, NDUFAF7, ZNF211, POLI,
RBMXP4, ZNF391, PTMAP3, CTC-398G3.6, RNF146, RP11-446H18.1, RP11-307E17.11, RP11-325K19.2, RP5-981L23.2, KRTAP11-1, RP4-733B9.1, HNRNPKP5, AP000648.3, LMAN2L, ZNF418, RPSAP43, RAB1A, MRPL2P1, ZDHHC7, RPSAP40, MEP1AP4, CTD-2315A10.2, ZNF404, ACTL7B, CTD-2013N17.1,
ZNF226, RPL12P39, NMBR, LAPTM4A, HMGN3, ZNF625, TUBB8P8, RPL23AP73, KCNA2, RP11-96J19.4, PPIAP27, CNEP1R1, C1orf87, OR4D5, MTND4LP14, SDAD1P3, HNRNPA1P17, RP11-72M10.7, BDP1P, OR6M1, IMMP1LP2, RP11-126F18.2, CTC-360J11.7, OR51N1P, EEF1DP8,
MTND4P2, RP11-803A13.1, MTND6P20, MTCYBP20, RP11-321E2.6, MTND4LP2, RP11-629P16.1, RP11-59E19.3, RP11-137N23.1, RP11-162D9.1, CYCSP8, RP11-228G3.1, OR11G2, RP11-101B14.4, VN1R79P, CTC-559E9.9, YME1L1P1, TRBV21OR9-2, RP11-723C11.2, RP11-1114A5.6, RP11-573G6.2, OR6C5P, BCRP5, PNPT1P2, FABP3P2,
RP11-429P7.1, RP11-529A4.15, ZNF558, RP11-598F17.2, SLC25A5P9, KRTAP26-1, PSAT1P4, RP11-429O2.1, RP11-557F20.2, CUL1P1, RP11-399D15.1, RPS27P5, SIGLEC28P, BCAR1P1, ECM1P2, VN1R74P, BIRC8, CFL1P8, UBE2CP4, OR8S21P, SLC66A2P1, GM2AP1, SALL4P5, RP11-244F12.1, MTND3P10,
AC092628.3, DPPA5P1, MSTN, OR4U1P, TMEM114, AC096553.5, MSANTD2P1, GS1-124K5.9, PGAM4P2, EIF1P2, RP11-1217F2.20, TCEAL8, RP11-737G21.1, OFD1, RFPL4AP3, TAAR9, RP11-313I2.8, MANBA, FABP5P10, PRELID3BP8, NTMT2, U66059.29, SLX9P3, AC104651.2, RP5-1053E7.2,
OR9A3P, RPS4XP8, AL022578.1, HMGN2P13, OR4K2, RP11-321A17.3, CCND3P2, ASS1P10, MTND3P13, POTEB, RP11-959F10.4, RP11-60C6.3, AIFM1P1, COL4A5, PSMD12P1, RP11-247I13.6, VDAC2P1, ZNF547, RAP1BP1, ZNF419, EEF1DP6, RP11-96K14.1, RPL23P11, ZFP82, CTC-278L1.1,
RP11-651J20.1, GLCCI1, FMNL2, MAGED1, AC017079.3, OR5A1, PRELID2P1, RP1-140K8.3, HSFX1, NEUROG1, MRPL45P1, C1GALT1, AF121897.4, CENPIP1, DEFB108B, SLC25A51P3, RP11-123C5.5, NF1P9, RP11-748H22.1, CTD-2027I19.2, EXTL2, IGHV3OR16-6, RP11-458F8.3, CH507-236L23.5, ELMOD2,
RPL31P59, RP11-359B20.1, GPBP1, RP1-69B13.2, RP11-66N5.2, RP11-389O22.5, MTATP6P31, OR6S1, SLC7A15P, NDUFS5P5, AKNAD1, ZNF251, NDUFA5P10, MTCO2P31, RP11-91P24.3, MKS1, RP4-730K3.3, CTC-471J1.10, ZFP28, RP11-195C7.2, MTND3P2, CYCSP1, AC098614.1, RP11-439A17.5, MTND2P23,
RP5-891H21.5, PDCL3P4, CTD-2528L19.4, NOX3, ZNF263, HSF2, AC020983.5, NHEJ1, IL36A, SPATA31D5P, PGBD4P8, NF1P2, ZNF626, TBC1D3P7, GPR151, USP8P1, RP3-477M7.6, DSC1, ANKRA2, ARMCX3, ZNF449, FIGN, CDK4P1, CTB-134H23.2, RP11-144C15.2,
VN1R51P, H2BC1, FAM197Y6, RP11-707M1.1, RPP40P1, RPL3P8, RP13-977E11.1, UBE2G1, SPATA31H1, GRAMD4P2, ZNF136, TMPRSS11F, RP11-216N21.1, RP11-702C7.1, RPS20P23, TXNP1, TMEM50B, SLC9A3P2, ETAA1, AC079834.1, RPL30P7, ZNF833P, CTD-2313N18.8, HSDL1, VPS35P1,
DDOST, PRSS59P, CTBP2P7, WFDC9, ZNF443, SEPTIN14P1, MSANTD2, PRDX2P1, RP1-96H9.5, COL4A6, C1orf52, OSTC, TXNDC12, RPL23AP35, PAPSS1, ZNF577, SIGLEC18P, CTD-2552B11.3, RPL23AP29, ZNF728, VPS54, ZNF135, SLC7A6OS, AC004754.3, AC002553.4
